# Cherubism

Organism: Homo sapiens
Source: DisGeNET, all sources
Class: Disease or Syndrome

Score 0.3 or more (1):
SH3BP2

Score below 0.1, mostly text-mined (21):
TNF, NFATC1, CD68, PTPN11, SYK, CA2, CALCA, CTSK, FGFR3, SERPINE1, PCNA, PLCG2, PLEK, RAC1, SRC, TNFSF11, TNKS, PSTPIP2, USP6, SH3BP5, BAMBI

UMLS: C0008029
